# PMC9514991-41379 2022 1090 MOESM1 ESM.docx-0-AKT2 AKT2

Organism: Homo sapiens
Source: Enrichr library Rummagene kinases
Set type: gene sets mined from supplementary tables of open-access papers
Resource: https://rummagene.com/

Genes (46):
- ZRSR2 (zinc finger CCCH-type, RNA binding motif and serine/arginine rich 2)
- SOS2 (SOS Ras/Rho guanine nucleotide exchange factor 2)
- TNFRSF14 (TNF receptor superfamily member 14)
- CDC42 (cell division cycle 42)
- MYCLP1 (MYCL pseudogene 1)
- EGR1 (early growth response 1)
- PRKN (parkin RBR E3 ubiquitin protein ligase)
- CDKN2C (cyclin dependent kinase inhibitor 2C)
- EPOR (erythropoietin receptor)
- WT1 (WT1 transcription factor)
- FANCG (FA complementation group G)
- TADA1 (transcriptional adaptor 1)
- JAK2 (Janus kinase 2)
- COL1A1 (collagen type I alpha 1 chain)
- KLHL6 (kelch like family member 6)
- SMAD3 (SMAD family member 3)
- H3-5 (H3.5 histone)
- IKZF1 (IKAROS family zinc finger 1)
- ROBO1 (roundabout guidance receptor 1)
- MAML2 (mastermind like transcriptional coactivator 2)
- SRC (SRC proto-oncogene, non-receptor tyrosine kinase)
- HRAS (HRas proto-oncogene, GTPase)
- FOXL2 (forkhead box L2)
- GLI1 (GLI family zinc finger 1)
- BCOR (BCL6 corepressor)
- ETS1 (ETS proto-oncogene 1, transcription factor)
- MYCL (MYCL proto-oncogene, bHLH transcription factor)
- TSHZ2 (teashirt zinc finger homeobox 2)
- MLH3 (mutL homolog 3)
- SDHB (succinate dehydrogenase complex iron sulfur subunit B)
- NSD2 (nuclear receptor binding SET domain protein 2)
- ARID2 (AT-rich interaction domain 2)
- DIS3 (DIS3 exosome endoribonuclease and 3'-5' exoribonuclease)
- ZRSR2P1 (ZRSR2 pseudogene 1)
- PHF6 (PHD finger protein 6)
- PRKCA (protein kinase C alpha)
- POLQ (DNA polymerase theta)
- CARD11 (caspase recruitment domain family member 11)
- MCL1 (MCL1 apoptosis regulator, BCL2 family member)
- AXIN1 (axin 1)
- PTPRK (protein tyrosine phosphatase receptor type K)
- FGF6 (fibroblast growth factor 6)
- RASA2 (RAS p21 protein activator 2)
- NF2 (NF2, moesin-ezrin-radixin like (MERLIN) tumor suppressor)
- CUL3 (cullin 3)
- H3-3A (H3.3 histone A)

Study: PMC9514991
